amnestic disorder
Drosophila melanogaster, Alliance of Genome Resources disease annotations

A cognitive disorder where the memory is disturbed or lost and involves the loss of memories previously established, loss of the ability to create new memories, or loss of the ability to learn new information.

Identifier: DOID:10914
Synonyms: amnesia; amnesia memory loss; amnesias; Amnestic State; amnestic syndrome; Global Amnesia
Parent terms: is a cognitive disorder; is a Memory Disorders
Evidence codes: IEA electronic annotation

Associated genes (7):
- 5-HT7 (5-hydroxytryptamine (serotonin) receptor 7): implicated via orthology, IEA based on Htr7 (Rno)
- Ace (Acetylcholine esterase): implicated via orthology, IEA based on Bche (Rno)
- chico (chico): implicated, CEA (P{ry11}chico<1>|chico<flp147E>) PMID:22342328; CEA (P{ry11}chico<1>) PMID:22342328
- CrebB (Cyclic-AMP response element binding protein B): implicated via orthology, IEA based on Creb1 (Rno)
- Dop2R (Dopamine 2-like receptor): implicated via orthology, IEA based on Drd3 (Rno)
- srl (spargel): marker via orthology, IEA based on Ppargc1a (Rno)
- tau (tau): implicated, CEA (P{UAS-tau.M}unspecified) PMID:15169857 | implicated via orthology, IEA based on MAPT (Hsa)
